Organism: Homo sapiens
Source: Enrichr library Enrichr Users Contributed Lists 2020
Set type: gene lists contributed by users
Resource: https://maayanlab.cloud/Enrichr

Genes (147):
ABHD2, ANK3, ARHGEF17, ATP11A, BCL2A1, C1QA, C1QB, C1QC, C3, C4BPA, C7, CA5B, CAPG, CCL18, CCL2, CCL3, CCL3L1, CCL3L3, CCL7, CD14, CD177, CD68, CHI3L1, CLCN7, CLEC7A,
CP, CPNE1, CTSD, CTSK, CTSZ, CX3CL1, CXCL1, CXCL2, CXCL3, CXCL5, CXCL6, DHCR24, DPYSL2, ENDOD1, ENPP2, ESM1, FABP4, FASN, FCGRT, FDFT1, FDPS, FETUB, FGG, FGL2, FN1,
FOXO3, GAPDH, GAS1, GDA, GJA1, GPIHBP1, GPM6A, GPNMB, HIPK2, HMGCR, HMGCS1, HP, HPR, IFI30, IGFBP3, IL1B, IL6ST, IRF8, JAK3, KCNJ15, KNG1, KRT79, KRT80, LCN2, LDLR,
LGALS3, LGMN, LPAR3, LPL, MCEMP1, MET, MISP3, MMP12, MMP19, MSMO1, MT1X, MT2A, MUC1, NOTCH3, NOXO1, OSBPL8, P2RY2, PCDH1, PDZD2, PDZK1IP1, PER1, PFKFB2, PIGR, PLA2G2D, PLD3,
PLEKHO2, PREX1, PRKACB, PXDN, QSOX1, RMDN2, RPL35A, RPL38, RPLP2, RSPO1, S100A6, S100A8, S100A9, SC5D, SELPLG, SEMA4A, SERPINB10, SERPINE2, SFTPA1, SFTPA2, SFTPD, SHH, SHMT1, SLC26A4, SLC31A1,
SLC6A6, SLC7A7, SMPDL3A, SOAT1, SOD2, SPP1, SQLE, TFRC, TGFBI, THBS1, TMEM131, TMEM176B, TNFRSF12A, TPPP3, TREM2, TRPM6, TRPV2, UPK1B, VAV1, XDH, XRCC5, ZEB2

Gene set: CeO2 2wks
